Phenotype: paralyzed
Species: Caenorhabditis elegans
Database: WormBase phenotype annotations
Description: Animals do not move and are not responsive to external mechanical stimulation.
Identifier: WBPhenotype:0000644
Parent terms: is a locomotion reduced
Child terms with annotated genes: progressive paralysis (16); paralyzed body (1)

Genes whose perturbation gives this phenotype (175):
- acn-1: (RNAi) WBPaper00005654
- mua-6: (RNAi) WBPaper00006395
- vps-20: (RNAi) WBPaper00004402
- csnk-1: (RNAi) WBPaper00006395
- trap-4: (RNAi) WBPaper00006395
- unc-52: (allele) WBPaper00044758; (RNAi) WBPaper00005654; (RNAi) WBPaper00029258; 1 more
- cuti-1: (RNAi) WBPaper00004402; (RNAi) WBPaper00006395
- unc-27: (allele) WB:WBVar00248850
- cha-1: (allele) WBPaper00004117
- unc-15: (allele) WBPaper00000031; (allele) WB:WBVar00143837; (allele) WB:WBVar00143977; 3 more
- pat-6: (RNAi) WBPaper00005654; (RNAi) WBPaper00046120
- nekl-3: (RNAi) WBPaper00006395
- F07E5.9: (RNAi) WBPaper00005654
- set-1: (RNAi) WBPaper00005654
- mua-3: (RNAi) WBPaper00006395
- unc-14 (RUN domain-containing protein): (allele) WBPaper00000031
- unc-60: (allele) WBPaper00000031; (allele) WB:WBVar00143571
- cogc-4: (RNAi) WBPaper00006395
- unc-44: (allele) WBPaper00000031; (allele) WBPaper00003665
- mup-2: (RNAi) WBPaper00040284
- anr-1: (RNAi) WBPaper00005654
- F33H2.2: (RNAi) WBPaper00006395
- C47E8.4: (RNAi) WBPaper00024497
- unc-31: (allele) WBPaper00000635; (allele) WBPaper00030754
- unc-114: (allele) WB:WBVar00604116
- W03C9.5: (RNAi) WBPaper00005654
- sti-1: (RNAi) WBPaper00046852
- sup-10: (allele) WBPaper00002305
- unc-76: (allele) WBPaper00003665
- F53F1.2 (NADP-dependent oxidoreductase domain-containing protein): (RNAi) WBPaper00005654
- osm-11: (RNAi) WBPaper00029258
- unc-51: (allele) WBPaper00002050
- unc-126: (allele) WB:WBVar00087933
- mup-4: (RNAi) WBPaper00005654; (RNAi) WBPaper00040284
- exp-4: (allele) WBPaper00002305
- gmd-2: (RNAi) WBPaper00006395
- ahsa-1: (allele) WBPaper00046852; (RNAi) WBPaper00046852
- pat-10: (RNAi) WBPaper00024497; (RNAi) WBPaper00026635
- Y1A5A.1: (RNAi) WBPaper00046120
- twk-18: (allele) WBPaper00004376; (allele) WB:WBVar00054217
- unc-112: (allele) WB:WBVar00241329; (RNAi) WBPaper00005654; (RNAi) WBPaper00024497; 2 more
- unc-73: (RNAi) WBPaper00006395
- unc-90: (allele) WB:WBVar00144019
- ccdc-55: (allele) WBPaper00040713; (RNAi) WBPaper00040713
- pat-3: (RNAi) WBPaper00046120
- rpn-11 (26S proteasome non-ATPase regulatory subunit 14): (RNAi) WBPaper00005654
- unc-105: (allele) WBPaper00000914
- T14B4.19: (RNAi) WBPaper00040284
- pat-2: (RNAi) WBPaper00005654; (RNAi) WBPaper00046120
- unc-40: (RNAi) WBPaper00006395
- npr-3: (RNAi) WBPaper00006132
- Y67D8C.26: (allele) WBPaper00029172
- unc-22: (RNAi) WBPaper00006395; (RNAi) WBPaper00040876
- vps-4 (vesicle-fusing ATPase): (RNAi) WBPaper00004402
- unc-45 (UNC-45/Cro1/She4 central domain-containing protein): (allele) WBPaper00044758; (RNAi) WBPaper00005654; (RNAi) WBPaper00006395; 1 more
- unc-95: (allele) WB:WBVar00248845
- bec-1: (RNAi) WBPaper00006395
- ifa-3: (RNAi) WBPaper00006395; (RNAi) WBPaper00024497
- unc-26: (allele) WBPaper00001303; (allele) WBPaper00001709; (allele) WBPaper00004275
- pes-8 (Patterned Expression Site): (RNAi) WBPaper00005654
- exp-3: (allele) WBPaper00002305
- dpy-2: (RNAi) WBPaper00040284
- bli-3: (RNAi) WBPaper00004841
- mir-8205: (RNAi) WBPaper00029258
- Y67D8C.24: (allele) WBPaper00029172
- rab-7: (RNAi) WBPaper00005654
- Y47G6A.15: (RNAi) WBPaper00006395
- egl-36: (allele) WBPaper00002305
- smn-1: (RNAi) WBPaper00003775; (RNAi) WBPaper00028478
- let-805: (RNAi) WBPaper00005654
- egl-30: (allele) WBPaper00000914; (allele) WBPaper00002305; (allele) WBPaper00032087; 1 more
- vps-32.1: (RNAi) WBPaper00005654
- cfim-1: (RNAi) WBPaper00029258
- ceh-24: (RNAi) WBPaper00024497; (RNAi) WBPaper00029258; (RNAi) WBPaper00048645
- lrp-1 (Low-density lipoprotein receptor-related protein): (RNAi) WBPaper00004402
- etr-1: (RNAi) WBPaper00024497; (RNAi) WBPaper00029258
- cogc-1: (RNAi) WBPaper00006395
- dpy-10: (RNAi) WBPaper00040284
- egl-23: (allele) WBPaper00002305
- daf-41: (RNAi) WBPaper00046852
- aip-1: (RNAi) WBPaper00033160
- unc-86: (RNAi) WBPaper00040876
- rpt-4: (RNAi) WBPaper00005654
- mau-6: (allele) WB:WBVar00241253
- exp-2: (allele) WBPaper00002305
- moc-5: (RNAi) WBPaper00006395
- spcs-3: (RNAi) WBPaper00005654
- end-1: (RNAi) WBPaper00029258
- Y51H7C.9 (Serine racemase): (RNAi) WBPaper00006395
- vha-12: (RNAi) WBPaper00005654
- F56B3.2: (RNAi) WBPaper00005654
- mau-1: (allele) WB:WBVar00144858
- lpr-3: (RNAi) WBPaper00005654
- gnrr-6: (RNAi) WBPaper00005654
- col-35: (RNAi) WBPaper00029258
- goa-1: (allele) WBPaper00000914
- Y79H2A.3: (RNAi) WBPaper00006395
- pat-4: (RNAi) WBPaper00005654; (RNAi) WBPaper00032033; (RNAi) WBPaper00046120; 2 more
- lev-11: (RNAi) WBPaper00005168
- asd-2 (K Homology domain-containing protein;RNA-binding protein asd-2): (RNAi) WBPaper00006395
- vha-13: (RNAi) WBPaper00024497
- sup-9: (allele) WBPaper00002305
- ptc-3: (RNAi) WBPaper00005654
- duox-2: (RNAi) WBPaper00004841
- Y67D8C.25: (allele) WBPaper00029172
- mum-1: (allele) WB:WBVar00241240
- mab-31: (RNAi) WBPaper00006395
- F53G12.18: (RNAi) WBPaper00004841
- tra-3: (allele) WB:WBVar00143749
- unc-103: (allele) WBPaper00002305
- sec-20 (Sec20 C-terminal domain-containing protein): (RNAi) WBPaper00005654
- acs-1: (RNAi) WBPaper00005654
- unc-58: (allele) WBPaper00005927
- mum-3: (allele) WB:WBVar00241250
- tln-1: (RNAi) WBPaper00004402; (RNAi) WBPaper00040713
- mlt-9: (RNAi) WBPaper00006395; (RNAi) WBPaper00029258
- syd-9: (RNAi) WBPaper00029258
- vab-10: (RNAi) WBPaper00004402; (RNAi) WBPaper00006395; (RNAi) WBPaper00040284; 1 more
- act-3: (RNAi) WBPaper00046120
- F53F1.14: (RNAi) WBPaper00005654
- mca-3 (Calcium-transporting ATPase): (allele) WBPaper00029172; (RNAi) WBPaper00005654; (RNAi) WBPaper00006395; 1 more
- unc-18: (allele) WBPaper00000031; (allele) WBPaper00059359
- odr-10: (allele) WBPaper00003665
- C39F7.1: (RNAi) WBPaper00006395
- crb-1: (RNAi) WBPaper00040284
- wbp-4: (RNAi) WBPaper00029258
- egl-2: (allele) WBPaper00002305
- F35H10.5: (RNAi) WBPaper00006395
- rab-1: (RNAi) WBPaper00005654; (RNAi) WBPaper00006395
- cdh-1: (RNAi) WBPaper00006395
- unc-54: (allele) WBPaper00000031; (allele) WBPaper00037063; (allele) WB:WBVar00143395; 5 more
- unc-59: (RNAi) WBPaper00029258
- pcdr-1: (RNAi) WBPaper00006132
- F09E5.11: (RNAi) WBPaper00005654
- let-4 (Leucine-rich repeat-containing protein let-4): (RNAi) WBPaper00006395
- act-2: (RNAi) WBPaper00046120
- hsp-90: (RNAi) WBPaper00024497; (RNAi) WBPaper00046852
- unc-87: (allele) WB:WBVar00143839; (allele) WB:WBVar00144016; (RNAi) WBPaper00024497; 1 more
- K10G9.2: (RNAi) WBPaper00006395
- hpo-26: (RNAi) WBPaper00005654
- D1069.3: (RNAi) WBPaper00006395
- unc-13 (Phorbol ester/diacylglycerol-binding protein unc-13;Protein kinase C): (allele) WBPaper00000031; (allele) WB:WBVar00143104; (allele) WB:WBVar00143107; 3 more
- T19B10.2: (RNAi) WBPaper00005654
- ptr-4: (RNAi) WBPaper00006395
- unc-33: (allele) WBPaper00000031
- ZK1127.5: (RNAi) WBPaper00005654
- osr-1 (TPR_REGION domain-containing protein): (RNAi) WBPaper00006395
- T04G9.4: (RNAi) WBPaper00006395
- vha-15: (RNAi) WBPaper00005654
- tag-297: (RNAi) WBPaper00005654
- bus-8B: (RNAi) WBPaper00006395
- unc-120: (RNAi) WBPaper00004402; (RNAi) WBPaper00006395; (RNAi) WBPaper00004509
- C15A11.2: (RNAi) WBPaper00029258
- unc-93: (allele) WBPaper00002305
- nstp-3: (RNAi) WBPaper00005654
- vha-5: (RNAi) WBPaper00006395
- sur-2: (RNAi) WBPaper00006395
- mlt-8: (RNAi) WBPaper00005654
- glf-1: (RNAi) WBPaper00005654
- hmgs-1: (RNAi) WBPaper00045692
- K12H4.t1 (tRNA-Pro): (RNAi) WBPaper00006395
- mum-2: (allele) WB:WBVar00241241
- C47E8.11: (RNAi) WBPaper00046852
- alg-1: (RNAi) WBPaper00006395
- pros-1: (RNAi) WBPaper00006395
- srg-69: (RNAi) WBPaper00005654
- rnf-121: (allele) WBPaper00040713
- ifb-1: (RNAi) WBPaper00005654
- unc-36: (allele) WB:WBVar00143063; (allele) WB:WBVar00143195
- cua-1: (RNAi) WBPaper00005654; (RNAi) WBPaper00006395
- act-1 (Actin-1): (RNAi) WBPaper00046120
- toe-1: (RNAi) WBPaper00005654; (RNAi) WBPaper00036429
- apa-2 (AP-2 complex subunit alpha): (RNAi) WBPaper00005654
- czw-1: (RNAi) WBPaper00005654
- egl-18: (RNAi) WBPaper00029258

Further genes annotated to more specific terms (9):
klf-3, F54H5.14, F54H5.3, coq-1, rsks-1, mau-3, twk-1, uba-1, pgrn-1
